Organism: Mus musculus
Source: Enrichr library Allen Brain Atlas
Set type: genes expressed above or below the brain average in a brain structure
Resource: http://www.brain-map.org/

Up-regulated or higher (301):
C12ORF10, Ormdl3, Tbc1d10c, Tom1, Rcn1, C17ORF80, Fgd6, Erp44, Ascl1, Trp73, Ngfr, Tmem183a, Donson, Gabrg1, Tmem190, Cabyr, Fkbp6, Ssbp4, Gtf2h2, Rab27b, Blcap, Sgcg, Resp18, Wsb1, Rps21,
Zfp263, Efhd1, Fgfr3, Cpa1, Lrrc36, Rgs16, Nnat, Shroom1, Fhl1, Commd8, N4bp1, Pola1, Fbxo10, Syde2, Tm4sf20, Idh1, Pgr, Epyc, Ddx39b, Ccn4, Nrg4, Prmt2, Faim2, Ripk3, Cyp26a1,
Tfap2e, Igbp1, Tpo, Zfp57, Or51a7, Heatr1, Rhbdd2, Mttp, Ssh1, Rpl3l, Rbbp6, Tmem209, Cartpt, Spata9, Scara5, Hesx1, Tmem176a, Gprasp1, Gsx1, Calcr, Mypn, Arl10, Fabp1, Otp, Pak3,
Ccdc180, Txndc5, Fam53a, Scarb2, Frmpd2, Fstl5, Aco1, Spcs2, Ttll3, Lmo1, Hook2, Gpld1, Rps12, Rxfp3, Derl2, Unc5d, Gpatch2, Golga5, Pacrgl, Gpr62, Podxl2, Pbx1, Rnpc3, Rbm4b, Apoa1,
Gpx3, Sdc2, Zfhx3, Peli1, Adamts18, Slc32a1, Cebpe, Col6a2, Cav3, Tmem86a, Fxyd6, Spink1, Cnn2, Rps15, Slc6a11, Asb4, Wdpcp, Insl5, Slc5a11, Haus4, P3h3, Kti12, Arl6, Ppm1m, Amacr,
Sigirr, S100pbp, Trpc5, Eaf2, Nlrx1, Get1, Cct6b, Bpifa1, Eno4, Tac2, Scml4, Gal, Gtf3c5, Sema3c, ZNF483, Gdpd2, Tex22, Proc, Esr1, Ece2, Arvcf, Il13ra1, Gpr87, Tbc1d16, Nenf,
Kprp, Cbx5, Pcdh8, Zdbf2, Cenph, Cd99l2, Pudp, Dnajc11, Ap4m1, Kmt5c, Dync2h1, Epm2aip1, Pdzrn4, Ntrk1, Pnoc, Sfxn1, Sell, Alppl2, Erp29, Magel2, KIAA1024L, P2rx1, Rgs10, Gabrq, Tsn,
Lhx9, Scg2, Tspan10, Pdik1l, Cpne2, Nr2f2, Boll, Efna5, Ifit1bl2, Mettl1, Smpd2, Trh, Arhgap36, Oxt, KIAA0895, Tmed4, Cwc15, Cnot10, Gad1, Usp11, Mc4r, Nts, Mpo, Vat1, Coq8b,
Ttll4, Trim55, Syt10, Rps7, Nlrc5, Epx, Lhx6, Mzf1, Ebf4, C5ORF42, Arhgap4, Cyp24a1, Zcchc12, Cd200, Tmem215, Txnip, Pcdh17, Slc25a24, Tcea1, Cd8b1, Ttll8, Ints8, Pgrmc1, Hdac6, Maged2,
Or9a2, Jmjd8, Sdc4, Peg10, Gnai3, Ecel1, Dner, Maged1, Stard3nl, Marcksl1, Pex7, B3galnt1, Rfesd, Rpn2, Ngb, Prpsap1, Tubg2, Fbxl4, Gnl3l, Vat1l, G6pc1, Wdr6, Rtl3, Gpr22, Cln3,
Chek1, Cdkn2c, Hsd17b13, Tfcp2, Nipal4, Npy2r, Shisa2, Rftn1, Sytl4, Oprk1, Gpr101, Tmem161b, Hap1, Avp, Ar, Gad2, Pcsk1n, Zmym3, Dlk1, Nt5c1b, Baiap3, Grb10, Vav1, Galr1, Sema4g,
Prlr, Ndn, Thsd7b, Spint2, LOC728392, Hoxa10, Parp8, Mest, Gsta3, Vax1, Mpg, Plscr1, Mmachc, Trp53bp1, Cadm1, Gpc3, Itih3, Mthfr, Arhgap27, Eef1b2, Mesd, Txndc2, Il4i1, Grik1, Gnai2,
SERPINA1

Down-regulated or lower (300):
Abcb8, Abhd6, Acbd5, Actl6a, Adamts17, Adcy1, Adcy9, Agap3, AKR1C3, Anks1, Ap1g2, Apbb2, Appl1, Arhgef2, Arl6ip4, Arl8b, Asap1, Atg16l1, Atg9a, Atp6v1g1, Bag5, Bbs1, Bicd2, Bin3, Brsk2,
C11ORF87, C14ORF159, C15ORF59, C4ORF50, Cacnb4, Capn1, Cbx8, Ccdc43, Ccdc66, Ccdc85b, Cd164l2, Cdk5rap2, Cds1, Celsr2, Cep43, Clec4f, Clgn, Cog6, Coro1b, Cpeb1, Cpeb3, Cript, Dapk3, Ddx21, Ddx49,
Dexi, Dhx16, Dhx37, Dio2, Dkc1, Dmxl1, Dnaaf10, Dolk, Drg2, Eif1ax, Eif2b3, EIF2S3, Eif4e2, Elp4, Eml1, Eno1, Epha8, Erf, Exoc8, Fam163a, Fam98b, Fbxw8, Foxi1, Foxk2, Galnt9,
Gbf1, Gfod1, Glrx5, Glt1d1, Glt8d2, Gnb5, Golim4, Gpr12, Gpr158, Gramd1b, Grb14, Gspt1, Gtf2a1, Gtf2e1, Gtf2h5, Gtpbp1, Gucy1a2, Hdac1, Hdac9, Hecw1, Hexa, Cpd, Hoxd1, Hpgd, Ica1,
Iffo1, Igf1r, Inhbb, Inpp4a, Ints6l, Irag2, Isca2, Kansl1l, Katnb1, Kazald1, Kcnj11, Kcnj3, Kcnk1, Kcnma1, Kcnn1, Kcnq2, Kctd3, Kif1c, Kif20a, Kmt5a, Kpna2, Krt73, Krt77, Ksr1, Kyat3,
Larp6, Lemd3, Lrig2, Lrrfip1, Bap1, Man2a1, Mapk13, Mapk8, Mark1, Mbd1, Mcm2, Mecr, Med24, Med4, Mix23, Mllt6, Mlxip, Mob2, Mon1a, Mrpl3, Mtch2, Mtpap, Mucl3, Myb, Mybphl,
Mylk3, Ncapd3, Ncbp2, Ndufa3, Necab3, Nek1, Nfib, Nfic, Nkiras1, Nlrp10, Nlrp4e, Nol10, Notch1, Nox1, Nphp4, Nploc4, Nsmce2, Ntng2, Nuak2, OR51T1, Paip1, Paqr9, Parg, Patj, Pdgfa,
Pdhx, Pgs1, Plaa, Pls1, Plxdc1, Pole4, Polg, Polr1c, Polr2j, Polr3a, Ppfia1, Ppm1b, Ppm1h, Ppp1r3d, Prcp, Prdm15, Prrt3, Psmd9, Ptar1, Ptcd3, Ptk7, Ptp4a2, Ptpn14, Ptpn3, Pygo2,
Qrich1, Qtman, Rab3ip, Rabep1, Rad52, Ranbp3, Rbfa, Rbl2, Rbm41, Rgs6, Rhou, Rims1, Rnf166, Rnf217, Rpa1, Rpgrip1, Rpp14, Rps6ka3, Ruvbl1, Rwdd1, Sae1, Sclt1, Scnn1b, Scrn3, Scrt2,
Sec23a, Septin5, Septin7, Serf2, Sgf29, Sh3gl1, Sh3pxd2a, SIAH1, Siah2, Skic8, Slc25a37, Slu7, Smad1, Smc2, Snap23, Snf8, Soat1, Ssna1, St3gal6, St6galnac3, Stard10, Suds3, Sv2b, Syt12, Taf1b,
Taf2, Tbc1d12, Tcf19, Tdp2, Tdrd9, Tfap2a, Tfip11, Them4, Timm10, Tlx3, Tmem170, Tmem184c, Tmem216, Tmprss4, Tnks2, Tomm22, Trak1, Trim23, Trim37, Ttll7, Txlna, Uba3, Ube2g1, Ubl4a, Ubxn8,
Ucp3, Uevld, Ugcg, Ugt1a6a, Usp48, Vax2, Vps13a, Wnt10b, Wrap53, Wtap, Wwp1, Yif1b, Ypel4, Zfc3h1, Zfp142, Zfp2, Zfp212, Zfp407, Zfp62, Zkscan6, Zmat3, ZNF180, ZNF585A, ZNF665, Zswim7

Gene list: preoptic area
